Organism: Mus musculus
Source: Enrichr library MGI Mammalian Phenotype 2017
Set type: genes associated with a phenotype

Genes (14):
- Adar (adenosine deaminase, RNA-specific)
- Atf4 (activating transcription factor 4)
- Bub1b (BUB1B, mitotic checkpoint serine/threonine kinase)
- Cebpa (CCAAT/enhancer binding protein alpha)
- Fancc (Fanconi anemia, complementation group C)
- Hip1 (huntingtin interacting protein 1)
- Jak2 (Janus kinase 2)
- Kat6a (K(lysine) acetyltransferase 6A)
- Ly6a (lymphocyte antigen 6 family member A)
- Meis1 (Meis homeobox 1)
- Myb (Myb proto-oncogene, transcription factor)
- Myc (Myc proto-oncogene, bHLH transcription factor)
- Pbx1 (pre B cell leukemia homeobox 1)
- Spi1 (Spi-1 proto-oncogene)

Set: MP:0000239 absent common myeloid progenitor cells
